Curated Gene Ontology annotations of one organism
Evidence codes: EXP inferred from experiment; IDA direct assay; IPI physical interaction; ISS sequence or structural similarity; TAS traceable author statement

extracellular region (cellular component, GO:0005576)
- NP (Nucleoprotein): located in, TAS
- HA (Hemagglutinin): located in, TAS
- NS (Non-structural protein 1): located in, TAS
- PB1 (Protein PB1-F2): located in, TAS
- PB2 (PB2-S1): located in, TAS
- M (Matrix protein 1): located in, TAS
- NA (Neuraminidase): located in, TAS
- PA (Polymerase acidic protein): located in, TAS

host cell cytoplasm (cellular component, GO:0030430)
- PB1: located in, EXP PMID:19906916
- PA: located in, ISS

host cell mitochondrion (cellular component, GO:0033650)
- PB2: located in, EXP PMID:16242167; located in, EXP PMID:15308710; located in, EXP PMID:20538852

host cell nucleus (cellular component, GO:0042025)
- NP: located in, IDA PMID:9770415
- PB1: located in, EXP PMID:19906916
- PB2: located in, EXP PMID:15308710; located in, EXP PMID:20538852
- PA: located in, ISS

plasma membrane (cellular component, GO:0005886)
- NP: located in, TAS
- HA: located in, TAS
- M: located in, TAS
- NA: located in, TAS

virion membrane (cellular component, GO:0055036)
- HA: located in, TAS

exo-alpha-sialidase activity (molecular function, GO:0004308)
- NA: enables, TAS

identical protein binding (molecular function, GO:0042802)
- NP: enables, IPI with UniProtKB:P03466 PMID:20064372; enables, IPI with UniProtKB:P03466 PMID:23180774
- NS: enables, IPI with UniProtKB:P03496 PMID:16715094; enables, IPI with UniProtKB:P03496 PMID:18987632; enables, IPI with UniProtKB:P03496 PMID:20064372

molecular function inhibitor activity (molecular function, GO:0140678)
- M: enables, IDA (has input UniProtKB:Q86WV6; part of symbiont-mediated suppression of host NF-kappaB cascade) PMID:41747053

peptidase activator activity (molecular function, GO:0016504)
- NA: enables, TAS

protein binding (molecular function, GO:0005515)
- NP: enables, IPI with UniProtKB:Q06787 PMID:24514761; enables, IPI with UniProtKB:P03485 PMID:17022977; enables, IPI with UniProtKB:O60684 PMID:20064372
- HA: enables, IPI with UniProtKB:P05067-PRO_0000000092 PMID:34360989
- NS: enables, IPI with UniProtKB:P03485 PMID:20064372; enables, IPI with UniProtKB:P03485 PMID:21081124; enables, IPI with UniProtKB:Q96RP9 PMID:28169297
- PB1: enables, IPI with UniProtKB:P03433 PMID:18660801; enables, IPI with UniProtKB:P03428 PMID:20064372; enables, IPI with UniProtKB:P03433 PMID:20064372
- PB2: enables, IPI with UniProtKB:P03431 PMID:20064372; enables, IPI with UniProtKB:P03466 PMID:20064372; enables, IPI with UniProtKB:P03466 PMID:23180774
- M: enables, IPI with UniProtKB:O75844 PMID:28169297; enables, IPI with UniProtKB:Q9UI10 PMID:28169297; enables, IPI with UniProtKB:P03433 PMID:17022977
- PA: enables, IPI with UniProtKB:P03485 PMID:17022977; enables, IPI with UniProtKB:P03431 PMID:18660801; enables, IPI with UniProtKB:P03431 PMID:20064372

proton transmembrane transporter activity (molecular function, GO:0015078)
- M: enables, TAS

exit of virus from host cell nucleus through nuclear pore (biological process, GO:0039675)
- NS: involved in, IDA PMID:12921991

symbiont-mediated suppression of host NF-kappaB cascade (biological process, GO:0085034)
- M: involved in, IDA PMID:41747053

symbiont-mediated suppression of host cytoplasmic pattern recognition receptor signaling pathway via inhibition of MAVS activity (biological process, GO:0039545)
- PB1: involved in, IDA PMID:21695240

uncoating of virus (biological process, GO:0019061)
- M: involved in, TAS

viral budding from plasma membrane (biological process, GO:0046761)
- HA: involved in, IDA PMID:26085153
- NA: involved in, IDA PMID:26085153
- M: involved in, IDA PMID:26085153; involved in, IDA PMID:20181696

viral release from host cell (biological process, GO:0019076)
- NA: involved in, TAS

Organism: Influenza A virus (A/Puerto Rico/8/1934(H1N1))
